# hsa-miR-663

Organism: Homo sapiens
Source: Harmonizome dataset TargetScan Predicted Nonconserved microRNA Targets
Set type: microRNA
Association: target gene-microRNA associations predicted using nonconserved miRNA seed sequences
Measurement: association by computational motif search

microRNA 663a. microRNAs (miRNAs) are short (20-24 nt) non-coding RNAs that are involved in post-transcriptional regulation of gene expression in multicellular organisms by affecting both the stability and translation of mRNAs. miRNAs are transcribed by RNA polymerase II as part of capped and polyadenylated primary transcripts (pri-miRNAs) that can be either protein-coding or non-coding. The primary transcript is cleaved by the Drosha ribonuclease III enzyme to produce an approximately 70-nt stem-loop precursor miRNA (pre-miRNA), which is further cleaved by the cytoplasmic Dicer ribonuclease to generate the mature miRNA and antisense miRNA star (miRNA*) products. The mature miRNA is incorporated into a RNA-induced silencing complex (RISC), which recognizes target mRNAs through imperfect base pairing with the miRNA and most commonly results in translational inhibition or destabilization of the target mRNA. The RefSeq represents the predicted microRNA stem-loop. [provided by RefSeq, Sep 2009] (NCBI Entrez Gene Database, 724033)

Genes (314):
CCL22, FKBP8, PDIA2, FHL3, ABO, ZNF784, ARAF, ISLR2, NTN5, ACSL3, INTS15, STK33, URB1, DPP9, WIPF3, GLO1, PROP1, CCDC144A, GMIP, PTGDS, WWOX, LSP1, IL17REL, RMND5A, DEUP1,
IGHMBP2, SIGLEC8, GNG7, KCP, ESPN, IL11, SLX4, REG4, DISC1, CYP3A43, UBXN6, NT5C3B, PTBP3, ZBTB22, RASD2, EPB41L1, OTOS, M1AP, UNC13D, PDXP, CNN2, PIP5K1C, C1QTNF6, DCTN5, LDOC1,
PRDM15, MX2, PABPC1L2A, DENND1A, CCDC169-SOHLH2, MVB12A, TNIP2, CSNK2A1, SPRY4, PPP1R27, PABPC1L2B, BEGAIN, HSPB1, ACAP1, SLC25A40, CCR7, ARHGEF18, SOHLH2, TMBIM1, CBX2, FASN, ARHGAP6, POLM, ZFPM1, IFI35,
P4HTM, EZR, CNOT12, EPO, HAPLN3, IQCE, TNFRSF4, CLSTN1, FBXL16, GJD3, FAM43A, TBL1X, TMCO6, MAD1L1, NKIRAS2, CDKN2A, PCSK1N, BCAN, LRRC4B, TMEM132A, MDGA1, TAMALIN, PRKDC, ABCD1, LRRK1,
H6PD, CDHR1, CERS4, KIFC2, SNX8, HNRNPUL1, USP11, CYS1, RAB11B, FAAP20, GRINA, ANKRD13B, ITGB4, TOMM40, GPER1, STK11, MYO1G, STPG1, FKBP15, DNM1, COL4A3, FLT1, PPP5C, DDTL, PAXX,
PITPNM2, C14orf180, SMCR8, SPI1, NKX3-2, G6PD, SLC75A1, ZDHHC7, CSF1, RAD51B, FBXW5, CYTH1, VAT1, NRARP, CDC42EP4, SLC26A1, FADD, SETD4, EPHA2, SIX2, CDX1, ATAT1, RFX1, ZCCHC24, IRAK2,
LMF1, STIMATE, LINGO1, TTBK1, CC2D1A, TRIM62, SERINC2, HAND2, SLC25A44, RAX2, TMEM120B, CRTC1, COL8A2, GGA3, PNCK, SLC2A4RG, EXTL1, TVP23A, LINC03040, RER1, AATF, SNAI3, SCAMP4, BARHL1, CDK5R1,
P2RY11, C16orf90, PPAN-P2RY11, STX16, LLGL2, MXD4, PALM, ZDHHC8, ADAR, GBP5, GID4, CALML3, MED15, AK3, ATP1B2, ST14, EXOC4, TMEM184B, TNFRSF8, NXPH3, EVC, NCAM1, MYLK2, VASH1, PI4K2A,
TNRC6C, DPF1, CYB561A3, DLGAP4, LINC01465, LRATD1, PHF21B, SP2, YIF1B, CDIN1, FLCN, UBE2NL, IQSEC2, CMTM3, MIA2, CALCOCO2, WBP2, CSDC2, TMEM63C, VSX2, GPD1, PFAS, KIF13B, NFIC, SLC8B1,
PIK3R5, RGS6, PAFAH1B2, WDR7, WDR5, ZNF628, CCR1, DHTKD1, OLFM2, CABLES1, SARS1, CD40LG, NF2, ARID3B, RAB36, RIMS3, MMP25, CACTIN, PRRT1, CYP2B6, TNN, PDGFRA, C3orf70, CYP8B1, SLC39A3,
CSNK1G2, ELF4, AMPD2, CALR, ADGRA1, MAFB, PLA2G6, PLXNA4, AKAP3, ADISSP, NLRP8, CIAO1, WNK3, ATP9A, C20orf144, CCDC142, CST9, SLC22A13, CORO7-PAM16, NLE1, GAL3ST3, LAMB3, NXPH4, CEP170B, AP5Z1,
ZFR2, PORCN, PEX26, MYH14, USP20, PAM16, NXF1, RUSC1-AS1, NPW, SHISA9, CACNA2D2, ASB16, ETV6, GYS1, SH2D1B, GNAI2, CTIF, SRRM4, SHC3, PLOD3, ABLIM3, PRSS22, SPSB3, GDAP1L1, RHBDD1,
HEYL, PITPNB, FOXI2, MTCL2, CAMKMT, AQP10, TMEM143, ST6GAL1, ZBED10P, ADAMTS15, CMIP, CORO6, UBR4, SIGLEC7

Link: http://www.targetscan.org/cgi-bin/targetscan/vert_70/targetscan.cgi?mirg=hsa-miR-663
